# uterus interstitial leiomyoma

Organism: Caenorhabditis elegans
Source: Alliance of Genome Resources disease annotations
Evidence codes: IEA electronic annotation

An uterine fibroid that is located within the myometrium.

Associated genes (1):
- ced-9 (Apoptosis regulator ced-9): marker via orthology, IEA based on BCL2L1 (Hsa)

Identifier: DOID:13955
Synonyms: intramural leiomyoma of uterus
Parent terms: is a uterine fibroid
